Organism: Homo sapiens
Source: Enrichr library DisGeNET
Set type: genes associated with a disease
Resource: https://www.disgenet.org

Genes (22):
ACTB ADM APOE ATG7 CCL2 GDNF GPX1 HIF1A HMBS IRAK1 IRAK4 MB MIR374A NEUROG2 NGB NOS2 OCLN POTEF TEK TRPM2 VEGFA XIAP

Set: Hypoxic-Ischemic Encephalopathy
